Organism: Homo sapiens
Source: Gene Ontology annotations
Aspect: biological process
Evidence codes: IBA biological aspect of ancestor; IDA direct assay; IEA electronic annotation; IMP mutant phenotype; ISS sequence or structural similarity; NAS non-traceable author statement; TAS traceable author statement

Genes annotated directly (19):
- ALPK2 (alpha kinase 2): involved in, IMP PMID:29888752; IEA
- BMP2 (bone morphogenetic protein 2): involved in, IBA; IEA
- BMP4 (bone morphogenetic protein 4): involved in, IMP PMID:20702560; IBA; IEA
- CHD7 (chromodomain helicase DNA binding protein 7): involved in, IMP PMID:15300250; IBA; IEA
- DCHS1 (dachsous cadherin-related 1): involved in, IEA
- DCHS2 (dachsous cadherin-related 2): involved in, IEA
- EPHB4 (EPH receptor B4): involved in, ISS; IEA
- FLRT2 (fibronectin leucine rich transmembrane protein 2): involved in, ISS; IEA
- GATA4 (GATA binding protein 4): involved in, IEA
- HTR2B (5-hydroxytryptamine receptor 2B): involved in, ISS; IEA
- INSR (insulin receptor): involved in, IMP PMID:7693131
- MYBPC3 (myosin binding protein C3): involved in, IMP PMID:7493025
- NIPBL (NIPBL cohesin loading factor): involved in, IMP PMID:8291537; IBA
- NKX2-5 (NK2 homeobox 5): involved in, ISS; ISS PMID:8900537
- PTK2 (protein tyrosine kinase 2): involved in, TAS PMID:20552554
- SYNPO2L (synaptopodin 2 like): involved in, ISS PMID:29206857
- TBXT (T-box transcription factor T): involved in, IDA PMID:21632880; IBA
- TGFB2 (transforming growth factor beta 2): involved in, IDA PMID:10092230
- TH (tyrosine hydroxylase): involved in, NAS PMID:12113410

Genes annotated directly: involved in, ISS (6):
- DLC1 (DLC1 Rho GTPase activating protein)
- FKBP1A (FKBP prolyl isomerase 1A)
- LEFTY1 (left-right determination factor 1)
- TBX1 (T-box transcription factor 1)
- TGFBR3 (transforming growth factor beta receptor 3)
- VEGFA (vascular endothelial growth factor A)

Genes annotated directly: involved in, IBA (4):
- CCM2L (CCM2 like scaffold protein)
- MESP1 (mesoderm posterior bHLH transcription factor 1)
- MESP2 (mesoderm posterior bHLH transcription factor 2)
- TBX19 (T-box transcription factor 19)

Further genes annotated to more specific terms (154):
ACTC1, ACVR1, ACVRL1, ADAMTS19, ADAMTS5, ADGRG6, ADPRHL1, ANKRD1, APC, APLNR, ASB2, BBS4, BBS5, BBS7, BMP10, BMP5, BMP7, BMPR1A, BMPR2, CCDC39, CCDC40, CDC42, CITED2, CLDN5, CPE,
CTNNB1, DLL1, DLL4, DNAAF1, DNAAF19, DSP, DVL1, DVL2, EDN1, EDNRA, EFNA1, ELN, EMP2, ENG, FGF8, FGFR2, FHL2, FOLR1, FOXF1, FOXH1, FOXN4, GATA3, GATA5, GATA6, GJA5,
GSK3A, HAND1, HAND2, HAS2, HES1, HEY1, HEY2, HEYL, ID2, IHH, ILK, ISL1, JAG1, LEMD2, LRP2, MDM4, MED1, MEF2C, MEGF8, MICAL2, MIR1-1, MIR17, MIR17HG, MIR195, MIR20A,
MIR21, MKKS, MYH6, MYH7, MYL2, MYL3, MYLK2, NDRG4, NOG, NOS3, NOTCH1, NOTCH2, NPHP3, NPY1R, NPY2R, NPY5R, NRG1, NRP1, NRP2, OLFM1, PARVA, PDCD4, PITX2, PKD2, PKP2,
PLXND1, POU4F1, PRICKLE1, PROX1, RBM20, RBP4, RBPJ, ROBO1, ROBO2, RYR1, RYR2, S1PR1, SEMA3C, SETDB2, SFRP2, SHH, SHOX2, SLIT2, SLIT3, SMAD2, SMAD4, SMAD6, SMAD7, SMO, SNAI1,
SNAI2, SOX11, SOX17, SOX18, SOX4, SOX9, SPRY1, SRF, STIL, TBX2, TBX20, TBX3, TBX5, TCAP, TEK, TGFB1, TGFBR1, TGFBR2, TNNC1, TNNI3, TNNT2, TPM1, TTN, VANGL2, WNT11,
WNT5A, ZFPM1, ZFPM2, ZIC3

GO term: heart morphogenesis
The developmental process in which the heart is generated and organized. The heart is a hollow, muscular organ, which, by contracting rhythmically, keeps up the circulation of the blood.
Identifier: GO:0003007
Parent terms: is a animal organ morphogenesis; part of heart development
Child terms with annotated genes: cardiogenic plate morphogenesis (1); embryonic heart tube morphogenesis (45); outflow tract morphogenesis (64); endocardial cushion morphogenesis (34); cardiac chamber morphogenesis (93); growth involved in heart morphogenesis (5); cardiac muscle tissue morphogenesis (48); cardiac epithelial to mesenchymal transition (21); heart formation (13); cell adhesion involved in heart morphogenesis (5)
